# PLK3 (polo like kinase 3)

Organism: Homo sapiens
Source: KEA3, PhosphoNetworks.rawKSI library
Content: substrates found on protein microarrays (PhosphoNetworks)

Substrates (39):
- NFATC4 (nuclear factor of activated T cells 4)
- SOX10 (SRY-box transcription factor 10)
- ETS1 (ETS proto-oncogene 1, transcription factor)
- GNA12 (G protein subunit alpha 12)
- RFC5 (replication factor C subunit 5)
- MAPK7 (mitogen-activated protein kinase 7)
- TBC1D10B (TBC1 domain family member 10B)
- CSRP3 (cysteine and glycine rich protein 3)
- MLX (MAX dimerization protein MLX)
- SSBP4 (single stranded DNA binding protein 4)
- CTTN (cortactin)
- XPA (XPA, DNA damage recognition and repair factor)
- RET (ret proto-oncogene)
- ATOH1 (atonal bHLH transcription factor 1)
- WDR45B (WD repeat domain 45B)
- NEUROD1 (neuronal differentiation 1)
- EXOSC7 (exosome component 7)
- OTUD7B (OTU deubiquitinase 7B)
- HLCS (holocarboxylase synthetase)
- RSBN1 (round spermatid basic protein 1)
- FOXN3 (forkhead box N3)
- MYRF (myelin regulatory factor)
- EIF4A2 (eukaryotic translation initiation factor 4A2)
- HOXC8 (homeobox C8)
- ZNF300 (zinc finger protein 300)
- XRCC1 (X-ray repair cross complementing 1)
- MTA1 (metastasis associated 1)
- ZC3H10 (zinc finger CCCH-type containing 10)
- PINX1 (PIN2 (TERF1) interacting telomerase inhibitor 1)
- ZDHHC11 (zDHHC palmitoyltransferase 11)
- ABI2 (abl interactor 2)
- ZNF502 (zinc finger protein 502)
- KHNYN (KH and NYN domain containing)
- EZH1 (enhancer of zeste 1 polycomb repressive complex 2 subunit)
- MAGEB6 (MAGE family member B6)
- TSC22D4 (TSC22 domain family member 4)
- MDFI (MyoD family inhibitor)
- BRCA1 (BRCA1 DNA repair associated)
- MBNL3 (muscleblind like splicing regulator 3)
